Organism: Homo sapiens
Source: miEAA, miRPathDB GO Biological process mature

microRNAs (5):
hsa-miR-107, hsa-miR-128-1-5p, hsa-miR-133b, hsa-miR-192-5p, hsa-miR-215-5p

microRNA set: positive regulation of cytokinesis
